# transcriptionpolymerase

Organism: Homo sapiens
Source: Harmonizome dataset GeneRIF Biological Term Annotations
Set type: biological term
Association: gene-biological term associations from literature-supported statements describing functions of genes
Measurement: association by literature curation

Genes (13):
CAMTA1 CD44 CEBPB CUBN FOXA2 NAT1 NKX2-1 RHBDD2 RUNX1 SCNN1D SLC2A1 TYR WWTR1
